GO term: regulation of calcium ion export across plasma membrane
Species: Rattus norvegicus
Database: Gene Ontology annotations
Description: Any process that modulates the frequency, rate or extent of calcium ion export across the plasma membrane.
Identifier: GO:1905912
Synonyms: regulation of calcium ion efflux from cell; regulation of calcium ion export from cell
Parent terms: is a regulation of calcium ion transmembrane transport
Regulates: regulates calcium ion export across plasma membrane
Child terms with annotated genes: negative regulation of calcium ion export across plasma membrane (5)
Aspect: biological process
Evidence codes: IDA direct assay; IMP mutant phenotype

Genes annotated directly (2):
- Chrna4 (cholinergic receptor nicotinic alpha 4 subunit): involved in, IMP PMID:11904236
- Rgs9 (regulator of G-protein signaling 9): involved in, IDA PMID:15534226

Further genes annotated to more specific terms (5):
Calm1 Calm2 Calm3 Mir1a-1 Ywhae
